peptidyl-threonine modification
Homo sapiens, Harmonizome dataset GO Biological Process Annotations 2023

The modification of peptidyl-threonine. (Gene Ontology, GO_0018210)

Link: http://amigo.geneontology.org/amigo/term/GO_0018210
Set type: biological process
Association: gene-biological process associations from curated gene annotations
Measurement: association by literature curation

Genes (67):
WNK3, GALNT1, MAP3K10, CSNK2A2, TTBK1, CDK1, GALNT6, LMTK2, GALNTL6, TNKS, ATF2, PDPK1, ACVR1, HIPK1, CAMK2D, HIPK4, PRKCD, GALNT3, CDC42BPA, DYRK1A, STK11, OXSR1, DYRK4, CDK5R1, ROCK1,
GALNT11, HIPK2, MAPK8, MARK2, DYRK2, CHEK1, PRKD1, GALNT16, GSK3B, CDC42BPB, CDC42BPG, DYRK1B, CDK5, ACVR1B, ULK1, ROCK2, TBK1, LRRK2, CSNK2B, DYRK3, MAPK1, GALNT4, GALNT13, GALNT2, TAF1,
TGFBR2, STK39, TGFBR1, AKT1, CAD, MYLK2, PRKCA, SBK1, CSNK2A3, GSK3A, HIPK3, WNK1, GPI, PRKDC, CSNK2A1, CDK10, PRKD2
